# glycolytic process through fructose-6-phosphate

Organism: Canis lupus familiaris
Source: Gene Ontology annotations
Aspect: biological process
Evidence codes: IEA electronic annotation

The chemical reactions and pathways resulting in the breakdown of a monosaccharide into pyruvate, occurring through a fructose-6-phosphate intermediate, with the concomitant production of ATP and NADH.

Genes annotated directly (1):
- PFKM (phosphofructokinase, muscle): involved in, IEA

Further genes annotated to more specific terms (9):
PFKL, PGK1, HK1, PGAM1, HK2, PGAM2, A0A8I3PH64, PFKP, TPI1

Identifier: GO:0061615
Synonyms: glycolysis through fructose-6-phosphate
Parent terms: is a glycolytic process
Child terms with annotated genes: glycolytic process through glucose-6-phosphate (10)
